HEPARAN SULFATE
Homo sapiens, Harmonizome dataset DGIdb Drug Targets 2026

A linear polysaccharide in which the backbone consists of a variably sulfated repeating disaccharide unit. (Chemical Entities of Biological Interest Ontology, CHEBI_28815)

Link: https://dgidb.org/results?searchType=drug&searchTerms=HEPARAN SULFATE
Set type: drug
Association: protein-drug associations by data aggregation and curation
Measurement: association by data aggregation

Genes (12):
- SDC2 (syndecan 2)
- LAMB1 (laminin subunit beta 1)
- FGF3 (fibroblast growth factor 3)
- ABCC6 (ATP binding cassette subfamily C member 6)
- HPSE (heparanase)
- COL18A1 (collagen type XVIII alpha 1 chain)
- CTSK (cathepsin K)
- PTPRC (protein tyrosine phosphatase receptor type C)
- NTF3 (neurotrophin 3)
- TGM2 (transglutaminase 2)
- MMP2 (matrix metallopeptidase 2)
- TGFB1 (transforming growth factor beta 1)
